Set: Polycystic Kidney (MP:0008528)
Species: Mus musculus
Database: Enrichr library KOMP2 Mouse Phenotypes 2022
Set type: genes associated with a phenotype
Resource: https://www.mousephenotype.org/

Genes (34):
Acvr2b, Arih2, Atp8b1, Btbd17, C3ar1, Ccdc88b, Cmpk1, Dnal1, Dspp, Efna5, Exosc3, Fam72a, Glyr1, Gpa33, Gpr39, Hmx2, Klrb1, Krt2, Mapt, Myoz1, Nacc1, Nucb1, Pccb, Pdcd6ip, Plekha8,
Plekhm1, Ppil1, Ptgis, Rabgap1, Rnd3, Slc3a1, Slc9a1, Tdrp, Zdhhc5
